# gluconokinase activity (GO:0046316)

Organism: Mus musculus
Source: miEAA, GO Annotations indirect mature

microRNAs (1):
mmu-miR-297a-5p
